Organism: Homo sapiens
Source: ChEA3, ARCHS4 co-expression library
Content: the 300 genes whose expression follows the factor's most closely across public RNA-seq samples

Co-expressed genes (300):
CELF3, TUBB2B, MAP6, SCRT1, DPYSL5, SBK1, CRMP1, GPC2, TUBA1A, INA, SEPTIN3, DPYSL3, ELAVL3, APC2, TUBB3, PHF21B, NCAM1, EBF3, KIF21B, IGLON5, NKAIN1, DPYSL4, KIF5C, UNCX, CNTN2,
ROBO3, LRCH3, STMN2, MYT1, NHLH1, TAGLN3, MAP1B, CELF5, AUTS2, NSG2, FAM171A2, GDAP1L1, CDK5R1, TTC3, PLPPR3, CNTFR, RGMB, ST8SIA2, DISP3, KLHL35, GDI1, RBFOX2, BRSK2, STMN4, NREP,
CELSR3, MEX3A, DDAH2, MARCKSL1, CNIH2, DRAXIN, MATCAP1, GNG3, CACNG7, KIF3C, ATAT1, FAM32A, ESRRG, ELAVL4, LHX1, CEP170, BASP1, ASIC1, MAPT, LRRC55, ZNF608, INSM1, ARHGAP33, FNDC5, KIAA0408,
LINGO1, MAGED4B, ATCAY, MAP2, SOX11, B4GALNT4, PCBP4, ANKRD13B, MTCL3, MLLT11, GNAO1, NLGN2, NYAP1, CLIP3, TMEM121B, TUBB2A, DCLK2, CARMIL3, DEAF1, PRR36, PBX3, TCAF1, FAM219A, NOVA2, MAB21L2,
LBX1, NSG1, ARK2C, NFASC, LMTK3, SRRM3, GAP43, PAK5, NMNAT2, UCHL1, TMEM35A, JPT1, TLCD3B, POU3F2, ZNF618, DCC, POU3F3, NOVA1, MDGA1, ANO8, TRIM67, SSBP3, THSD7A, GRIK5, ZFHX2,
RUFY3, RCOR2, RIMS3, PRRT2, GRIN2D, MAB21L3, CASTOR3P, NHLH2, LRRC4B, VANGL2, SAMD14, TERF2IP, KIDINS220, GPR173, FNBP1L, MN1, NEFM, ACTL6B, TTC9B, ENO2, GPRIN1, KIF1B, DLGAP4, CADM4, STMN3,
L1CAM, DCHS1, DUSP8, TSPAN11, REEP2, FAM131B, LHX5, NRXN2, RHBDL3, IGFBPL1, DTX3, NACAD, GNG2, PTPRS, ARVCF, SEZ6L2, AGAP1, APBA2, DNER, DCX, SV2A, CRACD, XKR7, SMARCA4, RAB3A,
SKOR1, PLXNA3, MVB12B, GPR153, ELAVL2, CAMSAP1, CACNB3, CCDC184, PKIA, HOXB8, ZIC1, PTPN5, CTNNA2, MAPK8, APLP1, GTF2IP1, PAK3, MAGED4, CCNI, PALM, P2RX3, EFS, GPM6A, GLRA2, PLXNA2,
RTN1, CTNND2, PTPRD, ISLR2, ZNF536, SOX12, JPH4, MSANTD3-TMEFF1, DPF1, SLC32A1, EBF2, TRIM46, FBLL1, IGSF3, BRSK1, EPHB2, CTIF, CLASP2, CRABP1, KLC1, KCNQ2, STOX2, PCDHB2, PLPPR2, SLC35E2B,
RGMA, DACH1, SYT11, PODXL2, SCN3B, SOX4, MEIS3, PCGF2, BARHL2, DYNC1I2, RTL5, GDF11, FZD3, ATP9A, UBE2QL1, SMPD3, CDH4, TAFA5, ADD2, HCN3, PIK3R3, REEP1, ADGRL1, FEZ1, LHX2,
TMEM178B, ZNF423, POU3F4, H3-3A, CPT1C, CHRNA4, TMEFF1, NR2F1, CAMK2N2, GAL3ST4, RUNX1T1, SCN3A, PRRC2B, SRGAP3, RAB6B, APBB1, TMEM169, KALRN, EPB41L1, NGRN, RGS8, KIF21A, PCDHGB6, XPR1, CUX2,
PAFAH1B3, GPSM1, ZNF532, EBF1, RND2, KIAA1549, DNAJB5, CACNG4, ZMIZ1, CTXN1, MAP4K4, REM2, TUBB, MEIS2, SEMA6C, PEG10, ELFN1, ARHGAP21, GFOD2, SCAMP5, PIANP, GSTA4, ATP6V1G2, FXYD6, SHF

Transcription factor: SCRT2 (scratch family transcriptional repressor 2)
